microRNA set: neural retina development (GO:0003407)
Species: Rattus norvegicus
Database: miEAA, GO Annotations indirect mature

microRNAs (3):
rno-miR-200a-3p, rno-miR-327, rno-miR-7a-5p
